3-dehydrosphinganine reductase activity (GO:0047560)
Mus musculus, miEAA, GO Annotations indirect mature

microRNAs (4):
- mmu-miR-129-5p
- mmu-miR-1892
- mmu-miR-3110-5p
- mmu-miR-5125
